# chromosome passenger complex

Organism: Dictyostelium discoideum
Source: Gene Ontology annotations
Aspect: cellular component
Evidence codes: IBA biological aspect of ancestor; IDA direct assay

A eukaryotically conserved protein complex that localizes to kinetochores in early mitosis, the spindle mid-zone in anaphase B and to the telophase midbody. It has been proposed that the passenger complex coordinates various events based on its location to different structures during the course of mitosis. Complex members include the BIR-domain-containing protein Survivin, Aurora kinase, INCENP and Borealin.

Genes annotated directly (2):
- aurK (Aurora family protein kinase): part of, IDA PMID:18326585; IBA
- icpA (inner centromere protein, ARK binding region family protein): part of, IDA PMID:18326585

Identifier: GO:0032133
Synonyms: chromosomal passenger complex; CPC complex
Parent terms: is a microtubule associated complex
